KMT2B (lysine methyltransferase 2B) (part 3 of 8)
Homo sapiens, GTRD 20.06

Method: at least one ChIP-seq meta-cluster of the factor in the promoter, -1000 to +100 bp from the transcription start site

Bound genes, continued:
TRBV3-1, ENSG00000266473, AC009269.5, WNT10B, COPB1, YJU2B, ZNF263, CSNK2A2, ENSG00000260776, KPNA3, MYOCD, KCNQ4, NIPA1, ZNF649-AS1, IL3RA, C16orf89, TM7SF2, WFIKKN1, SNORD115-3, DNM3, NEK7, NKAPD1, SULT1C2, LINC02247, PRC1,
ENSG00000274800, LOC100506405, HPDL, RNF216, TRIM23, ENSG00000262583, NDST1, PPWD1, RAD50, AGBL5, ENSG00000275956, ENSG00000229666, OR52E3P, RIMS1, LINC01018, SDR16C5, AC018553.2, HAS2, CXCR3, NUDCD1, PLXNA3, PELI1, AC007216.3, ARHGAP27P1-BPTFP1-KPNA2P3, SAMD8,
EOLA1, SERP1, TDRKH, ACOX2, RETREG2, TBC1D19, GTF2IRD2B, DNAJC9-AS1, SMIM15, SYNGR2, ATP7A, AC004053.1, TBC1D13, LOC100421259, TEDC2, DNAJA3, LOC100505985, SPG11, BMP2K-DT, RBKS, LCDR, ENSG00000272205, FBLN1, ZNF580, ZFAND6,
USP34, LINC02050, TRAC, S100A9, ACAT2, NRP2, ENSG00000253415, ENSG00000260778, ZNF618, ZBED8L, DKK3, CLDN8, CEP44, SPCS3, AC024337.2, AC104985.1, ENSG00000271002, SNAP47, NDUFA10, ABCA7, CNOT6, ENSG00000256742, APOL2, PDHB, FTSJ1,
VWA3B, FAM204A, CRELD1, YAE1, TNFSF12, RNF170, ATXN7L1, ENSG00000278934, ENSG00000206120, TEX19, ENSG00000219993, MAPT, MXD1, LOC100422300, SLC17A4, NOX5, BOLA2P3, RARS1, CA5A, ZNF236-DT, SLC22A20P, CCNI, AC026401.2, MIR31HG, TAMM41,
TYW1B, AKAP6, ENSG00000231916, CYB5R3, CZIB, FZD3, SLC25A21, LMO4, ENSG00000261423, NKD1, ENSG00000242198, VPS37D, M1AP, ENSG00000230546, TNFRSF1A, GRK5, CCDC175, IL36G, PUM2, IFTAP, MYADM, WWTR1-AS1, OR51E2, MAN2A1, EPHA5,
PACC1, LRRC25, ENSG00000159247, SPIRE2, CCDC106, RICTOR, PPIL6, RN7SL688P, GPANK1, DPF1, MIER1, NHLRC2, SMARCA5, ENSG00000255330, BAALC, RTL8C, ENSG00000230212, PCOLCE-AS1, AC104758.5, OPTN, APH1A, CATSPER2P1, MTA2, ENSG00000249189, HNRNPK,
MAF, AL109614.1, AC008608.2, ECI2, ENSG00000248830, SNORD3J, PHF6, ZMIZ2, WDR74, NPBWR2, GPC4, CADM1, NSD3, PTPRS, MYMX, S100A5, MRNIP, KDF1, ENSG00000235361, AL138995.1, KCNH6, DPF2, HYOU1, OAZ2, PSPH,
ENSG00000226557, ENSG00000225885, ENSG00000235151, UBE2J1, DDAH1, AC094105.1, SNTG1, ERCC3, ENSG00000270344, ABCB4, TRAPPC11, FAM228B, ENSG00000270718, SRRM5, FTSJ3, ENSG00000216913, DOK6, IQSEC2, KDM1A, ENOX1, KRT4, KIF7, AC121338.2, TMPRSS5, AC073314.1,
ENSG00000267332, AC011815.2, POLR2H, C2orf42, CLPP, GIMAP4, NABP2, AC008659.1, NTRAS, RPS23P3, RAB14, ENSG00000267334, MTCO3P47, ZNF836, HK2, FAHD1, STN1, BIN3, SLC13A5, EI24, ARMCX4, SCARB1, KDELR3, KCTD11, USP12,
ZNF32, RNA5SP180, BRMS1, SCRN3, LRRC36, C8orf82, KANK1-AS1, BRMS1L, AC006017.1, RN7SKP258, SLC24A4, ENSG00000254621, STX1A, HIRIP3, LINC01053, AC090970.2, CXCL2, VWA3A, ENSG00000250038, EPHX1, ENSG00000254271, C2orf69, SNTB1, ENSG00000261553, FABP1,
ENSG00000196295, ENSG00000220291, DNAJC3-DT, RNU6-728P, KLHL32, RHOT1P1, ANKRD11-AS2, CCDC85C, ATOH1, CLCN7, PCYOX1, AFAP1L2, UBE2F-SCLY, ENSG00000224441, ENSG00000279601, AC026765.2, OTULIN, AL365434.1, DNAJA4-DT, GNG11, AC100791.2, GUSB, ENSG00000258677, RNU5F-1, GSPT1,
PHF23, PIP5K1B, STK39, CCDC102A, PEAK3, AC123595.1, DIRC3, SACK1B, MIR365BHG, POLR2J4, ENSG00000272734, MIR152, RNU6-918P, UBE4B, MED9, RAMP1, H3C9P, SOD1, RNF144B, METTL6, AC079414.1, MCF2L2, COX6B1P6, GAB1, SLC39A3,
AC079610.1, TREX1, CNR1, NXNL2, COP1, AC133550.3, LINC01767, N4BP3, AGPAT1, USP51, BOP1, ENSG00000248993, TUBB8, SUGP2, HEMK1, PTBP2, DDX19A-DT, CHKB-DT, FBXW8, RCOR3, AIF1, MROH6, CCDC127, CHIC1, SBF2,
TRIM5, AC015795.1, PMF1-BGLAP, CATSPERG, ZNF14, CAMLG, UNC50, ENSG00000279001, ENSG00000163602, AC004233.3, OSBPL3, SLC44A3, AL360270.3, PIGX, POP4, TOR4A, AL357054.4, TRIQK, BRAT1, LMTK3, ENSG00000253633, MPC1, AC023310.4, ENSG00000230290, AL163192.1,
MISO1, ENSG00000254979, ANXA4, ENSG00000253771, B4GAT1, ALDH3B2, FAM91A1, SLC12A7, MORF4L2, GRAMD2B, ST3GAL4, ZSWIM3, FKBP10, TM4SF1-AS1, OLFM3, ANKRD29, GPR39, SINHCAF, ENSG00000280151, LOC100421074, LOC102723536, BCLAF1, DRAM2, SNRPF-DT, DXO,
GATA3, ST7L, LINC01159, LOC124900224, AC105935.1, AC005008.2, POLR1B, NR3C2, TLL1, ITGB3BP, RNU2-11P, U47924.1, LOC196469, RN7SKP61, RPL31P29, CCDC137, BCRP2, ENSG00000223672, AP001267.2, ZNF362, DCTN2, LOC124901165, ANKRD50, ENSG00000255313, CDKN2C,
PDE4DIP, NOL4, ENSG00000233664, NKX2-3, ETS1, NCOA1, CNOT8, AC100778.2, DOK1, STUB1-DT, CDC42SE1, EIF4A1, LOC124904411, MIR548H2, LMNB1, FSD1, AGBL5-AS1, ENSG00000257355, AGRN, LEMD1, ZFP57, ENSG00000245112, CTNNA1-AS1, ERO1B, LINC02735,
RWDD4, RTN4R, ZMAT1, VPS13B, MTA1-DT, CSNK1G1, ENSG00000231210, ENSG00000240216, AL390294.1, IGSF1, AC013726.1, PUSL1, CENPS-CORT, VTI1A, RPS4Y1, ABALON, MRPL17, SPATA20, SIRT4, ARL16, ENSG00000237530, LRRC20, HNRNPM, SAP30L-AS1, ZC3H4,
CEP295, DNAJC21, CDK5RAP1, ENSG00000230185, FOSL2, RNF215, ZC3H7B, DPH6, LCMT2, CYP1B1, ADPRS, KRTAP5-10, RPS2P46, MIR548X2, CHIT1, AC012370.1, TPRKB, KCTD9, CRYL1, LINC02014, CFAP410, HMGN3, FABP7, ZC3H6, SNHG21,
LINC02171, DAAM2, ENSG00000256566, SERHL2, AC010201.2, ANTKMT, AL160290.1, TNK2, ACTR5, ENSG00000266824, PTPN13, HSD11B1L, MMP20, ENSG00000231584, LINC01890, SLC2A1-DT, ENSG00000259319, PACSIN1, ZNF827, CELF3, IL2RG, CEBPA, PDS5A, MARK2, RNU6-1105P,
ENSG00000274949, EVI2B, ZAP70, IGLV5-37, PEMT, MIR4256, SEC24A, SSBP4, ENSG00000251516, GNAI3, WFDC2, ACTR3C, EXD1, STK24, ZSCAN23, ENSG00000229751, ENSG00000267422, DLX2, TSEN54, LINC01266, AC007556.1, ELOC, ENSG00000235108, ZNF92, LINC02909,
CCDC88C-DT, ATL2, RABEP2, SMS, IFFO1, MAP3K6, DNAL1, ENSG00000269547, RPL18, DNAI3, AP001267.4, GTPBP8, STX5-DT, FLJ13224, LIMS2, ENSG00000223433, AC016586.1, FNTB, ZNF767P, SVIP, GORAB, PSMB3, PRORSD1P, SECISBP2L, ARCN1,
LIAS, AC091819.2, MT-ND1, ENSG00000246095, CD320, CIBAR1, SLCO4C1, ENSG00000233327, YPEL5, SLC27A2, RN7SL414P, EAPP, ENSG00000225039, RITA1, ENSG00000276991, ENSG00000279628, CLCN3, AC008734.2, DIS3L-AS1, CALML4, PITPNA-AS1, TPM3P9, PCYT2, MASP2, ENSG00000249249,
AC022113.1, SAP30L, ZNF484, AC124276.1, AL121892.1, CDC7, UNK, AL591845.1, IKZF5, ENSG00000255627, DCAKD, DYNC1LI2-DT, MSI2, ENSG00000229092, ZFYVE26, HABP4, MIR642B, DMAC2L, MIR6080, ZNF529-AS1, SLC12A1, PXDC1, ENSG00000187534, SPOCK3, ENSG00000250644,
WDTC1, LINC02243, AC010325.2, FRAS1, CSTF2T, KIF20B, NR4A2, ENSG00000253390, USP27X, CASS4, AL357874.2, STRA6, RCC1L, PNPLA6, ECI2-DT, MAD1L1, MYO1D, KRT18P12, ARMC5, ZC3HAV1, ZNF701, LINC00680, DAPK2, DGKI, BCAR3,
LINC01550, PVR, PTBP3, SORD2P, AC017002.1, DHX29, PEX5L, ENSG00000244573, SARS2, RNU4-38P, FAAP24, ANKRD33BP1, FAM187A, TBXAS1, PRICKLE2, TUSC2, EZR-AS1, USP53, MOSPD2, POU2AF3, RPP21, THAP4, CDK17, CDK20, ENSG00000227803,
AC242426.3, SLC25A40, LUC7L3, LRRC42, ARL13B, ENSG00000224277, RABEP1, ADAM18, SEMA6A, LOC100130612, UCN3, HVCN1, ENSG00000250522, AL359232.1, TEC, PTHLH, CA8, GSTO1, ZNF207, SYT17, AC007663.4, PDIA3, ZBTB22, FANCG, AC002480.1,
GEMIN2, ACTMAP, YIF1B, STIM1-AS1, UBALD2, TRIM3, CANT1, ENSG00000230525, HSPG2, MIR6815, STXBP2, ZNF75A, METTL4, TUBA1B, ACSL6, AC062032.1, RPRD1B, AL139807.1, KBTBD7, CMAS, CD2AP, AC011939.3, TMSB4X, CSMD2, TMEM156,
ARL5C, CCDC74A, VARS2, MAB21L4, ZNF408, NAT2, KLHL38, LRCH1, WFDC3, TPRA1, AL451085.1, PLEKHB2, ABCA3, EGFR, SLC66A3, ENSG00000280227, ENSG00000226004, CNOT7, ABHD8, KAT2B, ALPK1, TOR3A, FAM88B, ELF1, ZDHHC9,
RNF7, TTC34, ZNF521, APAF1, NASP, SSH2, OR2U1P, XPO5, PKNOX2, SDHAF4, KIF3B, LINC02210-CRHR1, NAA15, AC005920.4, AL117335.1, AC093424.1, EEF1AKMT2, TRABD-AS1, STYX, ENSG00000231793, ADAM17, PCSK1N, AL365181.3, DENND5B-AS1, MIR4259,
MTX1, ENSG00000259228, LRSAM1, ZIC4, FMO4, P3H3, RNU6ATAC, IPO7, STAM, PIP5K1C, ZCCHC7, MT-TS2, CEP128, OGA, CCDC197, AC021242.3, ARHGAP19, PPT1, ENSG00000276958, BOD1, CHKB, ENSG00000249840, AC108868.2, AGK-DT, LGALS1,
CCDC28A-AS1, GREB1, AC004156.1, UBXN10, GRIP2, ENSG00000279075, RASSF1-AS1, PRR4, RTF1, AC027031.2, KDM6B, USP6NL-AS1, H2AC6, FBXW4, GLT8D1, IFT122, ENSG00000267360, NCOR2, CARD18, LRP2BP, TPTE, SCRN1, SLX9, KRT7-AS, CIMAP1C,
AP1AR, ZSCAN16, RPS28, MAGED1, ARHGEF15, USP45, AL359915.1, ENSG00000260342, PRKRA, VPS41, USP35, NT5C, SNX6, CNGB1, RNH1, AC134349.1, LINC00454, PIGQ, HDHD3, LDLRAP1, PPP4R2, PSMA5, INSM1, ELMOD2, AC006547.3,
AC020558.1, EGFLAM, RAB6C, APLN, INIP, AQP5, IGSF11, MAP1LC3A, RAB11FIP5, ENSG00000239911, KNOP1, CCL17, G0S2, USO1, CCDC15, TRIM38, CDIP1, NUDT16-DT, SKAP2, STAG1, ENSG00000227946, HIPK1-AS1, TRNAU1AP, TCAF1, PRNT,
GBP3, CIBAR2, IL12B, AC087752.4, LINC01876, SIDT2, METTL13, ZNF407-AS1, MAPK8IP3-AS1, SPATA18, COLEC11, MCM3AP, LINC03109, TPH2, HSD11B1-AS1, ITGAV, LDHD, RIMKLA, ENSG00000259750, FAAH, CXCR2, TEKT1, SMPD2, MED15, TPSG1,
ENSG00000230309, H1-9P, GLA, ZNF692-DT, AC093010.2, CTDSP1, ENSG00000243167, NLRP14, RNF185, TBCA, EHD3, AC011396.1, TIA1, TGDS, JRK, RNF25, ENSG00000249599, RNU7-169P, ENSG00000255182, RHEBL1, AC005972.3, CAPN12, SLC15A3, PHETA1, ACSM2B,
WDR18, RABEPK, MRPS2, GPR63, NKIRAS2, DMXL2, PDZK1IP1, IBTK, COX16, LARGE1-AS1, TTC7B, ENSG00000280163, GSTA4, LOC730668, SPATA41, GATA2, PRCP, HNRNPUL1, LLPH-DT, AOPEP, JAM3, DOHH, ATP6V1C2, BICD1-AS1, PDLIM2,
MRPS14, RHCE, SLC25A24, PPP1R3B, TIMP3, ZFHX3, BTK, SEPTIN2, ENSG00000256347, TMEM25, ZNF433, PAPSS2, MRPS31P5, DDX51, TDRD5, AQP3, ENSG00000249212, VEZT, MIR3681HG, HGD, EN1, TMEM200A, P2RX5, MYC, CEACAM7,
CAPN1-AS1, HTR6, LOC100419928, FRMD5, CD99, NFKBIL1, CEBPZ, SENP5, MED14, GTF3C3, LIME1, SLIT1, ZDHHC21, CCDC80, DMAP1, MND1, ADAM15, PLAAT4, ZNF678, ALKBH8, TRIM65, ATP6V1G1P5, ENSG00000258765, SARS1, ENSG00000247311,
H2BC5, ARMC3, ALDOA, UBQLN1-AS1, EPS8L3, AGMAT, AC093152.1, ENSG00000256311, CRPP1, ENSG00000267699, NUP58, HAUS5-DT, ENSG00000279886, POLR2J, KIR3DX1, AC010542.4, AC084346.1, PSMD4, TLR4, DCAF11, LINC00491, GIMAP1, PPFIA1, NDUFS2, SLC16A5,
BCL6B, TNS2, THUMPD1, TMEM38B, AC004917.1, NPR1, KCTD17, MBOAT2, RNU6-97P, RPS15AP20, DENND10, AKR1C3, LGMN, DIAPH2, MMRN2, ENSG00000176222, TINF2, XDH, SLC50A1, ZFC3H1, AC093503.1, CDK7, RUFY1, GASK1B-AS1, ZGPAT,
LAMTOR4, LINC00463, TAOK3, TTLL5, B3GALT9, MAF1, AC074050.2, FAM32A, ACTR8, TSACC, RN7SL346P, AHSA1, CAPZA1, LDHC, ENSG00000280414, ARID5A, KIF13B, ATF6-DT, AC020978.5, TCEAL8, AC025437.4, TSPAN17, FGF14, AC024619.1, LINC03009,
CCDC14, PIP4K2A, TTC13, LOC124900179, ABCC10, ENSG00000230140, VAMP7, CCDC62, EWSR1, ENSG00000235280, EFNB2, AC068580.1, AL109811.4, C2CD3, CEMP1, AC004825.2, ATP5PDP1, GJB1, CTHRC1, DCXR, C1orf52, GPR85, CMIP, NCOA2, STEEP1,
ENSG00000269514, CNOT6L, GLUD1, LRCH4, TMCC3, NFIB, L3MBTL1, ADAMTSL4, FANCD2, PPIP5K2, CCDC42, ZNF34, AC092068.1, GNG7, PIM1, DST, SEPTIN4, SGSH, REEP5, PRKCH, MCEE, LINC02882, ZNF101, TIMM44, LRFN2,
CCR5AS, DNAJB8, RPN2, ENSG00000258285, LINC01359, DNAI4, LOC100420930, IQCH-AS1, MT-ATP6, RPN1, TESK2, NPM1, LOC101928093, HORMAD2-AS1, ADAMTS10, ZSCAN30, ESYT3, PRKACB, ENSG00000277576, CALR, ABCD1, ZSCAN32, LOC124904072, MYNN, KGD4,
AP003096.1, COL9A2, ALG1L9P, COQ6, P2RX1, TIMELESS, CFAP58-DT, BLOC1S4, TDRD10, ENSG00000225979, ANKFY1, MARCHF10-AS1, ATP7B, CCT6P3, DPY19L2, GRPR, L3HYPDH, NEBL, RAB22A, AOC1, RANBP17, CFL1, ZC3H10, AC110285.6, IGDCC4,
LOC105375992, RPL4, ENSG00000229582, CGRRF1, ENSG00000238290, AC090922.1, PRR14, ENSG00000251685, LAMA3, SERPINB6, NES, FAM216A, AC005154.4, TCEAL3, PLA2G4A, SPATC1L, CNN2, ENSG00000240429, AL353708.1, NME6, ENSG00000213003, AC010768.4, ENSG00000235042, TMED5, ARHGAP28,
KCNQ2, GP6, SLC48A1, APPBP2, MRO, NEDD8, ACADM, CREG2, LMAN2, ZSWIM5, ENSG00000279264, RN7SL107P, LGALS3BP, ROCK1P1, TMEM214, LINC02868, MICU2, YEATS2, KRTAP21-3, LRRC47, DNAH11, LOC124909383, FAM194C, TRIM31, LINC02563,
GALNT6, ENSG00000186940, SOX18, AL136361.1, ENSG00000196096, PCBD1, ATIC, AL049796.1, ENSG00000259641, LOC124900275, NINJ2, FLVCR1-DT, ENSG00000272916, DZIP1L, TMEM50A, MAPK7, GTF3A, MIR23A, ROCK2, SNORA80E, ZNF808, MBLAC1, AL049597.2, RPA1, APPL2,
VPS8, IFT22, IQGAP1, VAMP2, TRG-AS1, UTRN, ENSG00000279086, ENSG00000245904, DCTN1, PRKAG3, ENSG00000273297, EIF4EBP3, ENSG00000214669, JDP2, RAP1B, GNL1, AC011815.1, PCNP, PARP4, ENSG00000275515, ENSG00000278914, COPS7B, AC074286.1, ENSG00000188223, ENSG00000213060,
ENSG00000279257, TRIP12, TRIM46, PDE7B, RHOT1, LINC02048, RHOBTB2-AS1, STEAP3, MT-ND6, LDLR, ZNF337, GGCTP1, LOC124906712, ZDHHC8, CYP27A1, SDS, ENSG00000270316, PREB, LINC02367, ACOT11, AL353801.3, ST3GAL3, DDIT4L, CROT, RNU6-643P,
AC015853.2, FBXW11, HEPHL1, KLK2, SCAP, SPRY2, AL353732.1, SUCLG1, ZFP91P1, TMEM132A, TSG101, TGFA, LINC01149, TAGLN2, TEX38, CHRNA7, LOC101928295, LARP1BP2, ENSG00000273784, HMGCL, HCCS-DT, DICER1, RPS15, VGLL3, ATG4B,
NOL12, TMEM161B, ENSG00000254212, ENSG00000226445, IL6R-AS1, BIRC2, PSMC3IP, MATK, PALMD, AL035420.1, CEP152, STIM2-AS1, AC126696.1, DDX39B, ELAPOR1, CFAP99, AKTIP, PRR36, TMT1B, NOXA1, CPAMD8, LYZ, CLDN7, ENSG00000233871, RPS10-NUDT3,
BAHD1, CISH, ENSG00000242444, STARD7, ANKRD11-DT, AC068234.3, EMP3, ENSG00000253981, RNU6-573P, ZNF174, ENSG00000254333, ZBTB41, ENSG00000264070, COG1, IL10RA, ZFAND5, ENSG00000253991, LOC107984948, TEAD1, MLF1, HSPB2-C11orf52, VARS1, FAXDC2, SRSF5, RNU12,
DESI2, ANXA11, SHOX2, H2BC18, DYNC1LI1, RPL17P30, AP4B1, AC106037.3, CKAP5, TMX2-CTNND1, SLC12A8, IFT80, ABHD11, PIP4P2, TESMIN, YAP1-DT, ZSCAN25, ARHGAP35, C4orf54, INTS12, AZU1, CCDC92, MCC, MIR4713HG, DAAM2-AS1,
LINC01494, SLC52A2, AP003680.1, CSMD3, ENSG00000248682, MIR150, SNRNP48, LINC01347, AC006483.2, MIEF1, ENSG00000230910, AP000942.2, VWA1, C1orf56, LINC01097, GLUL, ENSG00000233509, NIT2, KLK4, ARHGAP42, INHA, ENSG00000242736, SFTA2, NINL, APP-DT,
RNF138P2, TBX20, ZNF296, ERLEC1, GBGT1, PTPRC, HMGN1, PLAAT1, OR56B1, FAM76A, AC005162.2, AGAP2, ARHGEF10L, GTF2IRD1P1, RN7SL415P, MTX3, NEK1, ENSG00000204685, HAUS1, PTX3, SPRY3, SLC39A9, TMEM220, AC005392.3, CA4,
USP28, DPH5, LOC101928014, CBX3P10, MYH7, UBC, ENSG00000253865, MEIG1, ZNF56P, GFM2, ARAP2, MIR933, PATJ, SNX22, PCGF6, SERF2, CDKN2D, EXOSC1, ZNF446, FGF23, KRTAP2-4, PPP2R5E, USP18, AAAS, ENSG00000227910,
ATP5MK, ENSG00000267022, RAP1GAP2, EP300-AS1, SLC67A1-AS, SEMA4F, IGHV8-51-1, CEACAM21, KCTD18, CABLES1, AC090617.3, ASXL2, AC005520.5, ZNF629, VDAC1, ENSG00000231840, SLC35G2, PAQR5-DT, RPL9P3, ENSG00000249996, ENSG00000266953, XXYLT1, TMEM278, DPYSL2, LDAH,
ENSG00000280186, COPZ1, DIMT1P1, C11orf42, PIN1, RNF8, BMP8B, TNFRSF12A, AC145124.1, GPI, GPR55, LINC02749, CCDC47, COL19A1, GPATCH8, ZNF341, UQCRBP3, MED25, AC011450.1, STAT4-AS1, SEMA3C, CHPF2, GADD45GIP1, CDC37L1, TZMP1,
LINC01551, ELP4, ENSG00000273129, ZNF84, EXOC2, MMP13, AATF, ENSG00000230157, H2AC8, LINC01602, BOK, FBXW5, ARHGAP20, CCR7, AC074032.1, AC134772.1, GSTM3, ENSG00000240048, SMARCD3, MLLT3, EGLN2, HNRNPA1P49, MTHFD1L, UBE2E1, CSRNP2,
EML2, GPR158, ASXL3, ZNF292, AL442128.2, NICOL1, MEF2C, TRD-AS1, GNB4, ENSG00000244513, GALNT2, ZNF283, CHRNA5, FAM86B1, ZNF713, LAMP1, C5AR1, ARSJ, ASH1L, NOPCHAP1, STAT1, GCAWKR, ENSG00000237170, TXNIP, IL15,
PHF21A, TMEM82, DPY19L2P3, SH3PXD2A, ABCD4, PGA3, B3GALNT2, NDUFB3, DAP, NDUFC1, MAP2K4, ZNF135, SYNCRIP, AC138207.4, MAP7-AS1, SART1, SLC7A6OS, FAM76B, RASA2, ENSG00000250634, PARN, SLC1A6, SYNGR1, ELK4, TMX1,
CCDC66, AL671710.1, ENSG00000227397, RUVBL1, LINC01780, CCDC34, RELN, HIGD2B, CDH23, STEAP1, CSF2, MCM6, MMP15, EGFL7, USP34-DT, ENSG00000262304, POM121, PAX9, MYL9, ENSG00000183674, FBL, AP001429.1, ENSG00000260735, ATP6V1B2, ENSG00000232298,
SLC7A1, FXYD3, C1GALT1C1L, LOC100507250, NLN, RACGAP1, TTLL11-IT1, ZNF616, CAMK1D, EMP1, AC008655.2, GMFB, ZNF546, BNIP3P1, RPL21P87, COMMD8, PAFAH1B3, POLD1, LBX1, LINC-PINT, HBD, PIK3R2, TLK2, LINC01638, NAPEPLD,
ENSG00000215067, PON2, ENSG00000213888, FAM66C, NBEAL2, LINC01144, ZUP1, CFL2, EEIG2, PAMR1, NANOS3, ENSG00000235079, ENSG00000223398, CFI, GBP2, HSD17B14, EVA1B, NKAPP1, ZNF665, WHR1, MFN1, RNU5E-1, KLRK1, ENSG00000257488, AFAP1,
MAP3K4-AS1, FBXL20, ENSG00000269243, EEF1E1, INPP4B, YWHAE, HMGN5, GPHN, AC025465.1, LMAN1, ZNF383, AC137579.2, FUZ, SPAG7, PRDM2, WDR59, DPM3, MINAR1, KCNE1, GHRHR, ENSG00000272931, RNA5SP481, CEP76, LOC105371079, TRAF4,
AC026726.1, GSTK1, BTBD10, ABHD17B, RNU6-1262P, COG5, GLI3, BABAM1, FSTL4, RGL4, PRKRIP1, BCKDHB, LINC01511, MET, MTPAP, ST8SIA4, BACE2, SH3GLB2, ENSG00000251619, CR559946.1, AC114550.2, INCENP, MRPL52, ENSG00000203804, TIGAR,
LITATS1, MESD, PDZD7, EIF3B, ENSG00000227634, PRPF40A, MOG, PAXBP1-AS1, TRAPPC12, BSG, DIPK1C, LOC105376944, LINC00941, TSGA10, RNU6-1055P, VWA8-AS1, HAND2, SFT2D1, BRD8, ARHGAP11B-DT, MIR4505, LOC105372480, AP002807.1, ENSG00000235790, FBF1,
ENSG00000186301, NPL, ADD2, ENSG00000255790, CAMKK2, LACC1, UBE3B, EXT1, SYNPO, PXN-AS1, RAB11A, DENND4B, CHTF8, PSMB2, MIR567, WASF2, SHOC2, ADAM28, GALNT7, PSMD5, SCN9A, LINC01117, AP006621.1, AL162412.1, IRF6,
ITPK1, DEPTOR, HOXB-AS3, FNBP1, MYD88, AC016738.1, RNF187, AC004691.1, SEC63, TM7SF3, CLCNKA, LINC01275, LINC02288, RASGRF2, CYP2U1, RN7SL22P, AC139530.1, ENSG00000225138, AC078846.1, CRYAB, KRT5, SLC25A23, TMEM250, AL355803.1, INSYN2B,
SPOP, AC096649.1, CKLF, ENSG00000236514, MAGEL2, LINC01711, RBFA, ARHGAP6, ENSG00000064489, ENSG00000255507, LOC100507053, AEBP2, OR2AE1, LYPLA1, H3C12, YWHAG, ZC3H13, HMGN4, RWDD3, CDH6, SLC38A9, AJ003147.1, CHI3L1, ENSG00000258999, CALB1,
RNF146, DCDC2B, ACAA1, PA2G4, ACSM3, PAIP2B, ENSG00000279904, CXorf38, AP001922.3, DNAJC1, PCMTD1, ARHGEF11, BAIAP2L2, OXA1L-DT, CSP2, SNRPD1, RNU4ATAC7P, ENSG00000279859, MIR609, TIMM50, SLAMF7, ENSG00000248925, TMED8, DRD1, MPDU1-AS1,
MIR7-3, ENSG00000258086, POFUT1, GDF6, DMTF1, AC004832.5, ANAPC2, AC009093.6, SNORA65, LINC02218, CHCHD3, RAB4B, ZNF518B, ENSG00000267480, AHCYL2, LOC105369147, CHIA, PFDN6, HDIP1, HMGA1, RPLP0P2, ABI1, FLJ46284, SCN1B, H4C6,
NXPH1, VPS11, AL096869.3, Z92544.2, KASH5, ENSG00000204709, KLF11, ATP5F1B, CYB5A, SPIDR, RNU6-642P, AC106874.1, MIR378J, RAB23, FTLP8, MIR3929, ENSG00000269859, PLCXD2, HNF1A, ABHD18, RIPK1, MT-TG, AC231533.1, NLRP1, EXOSC8,
RNU1-19P, LOC105370792, C6orf132, AL590644.1, NDUFA6-DT, CHRNE, HTR3D, ABCA1, CDC42EP5, CNNM3, SMDT1, ARHGEF2, SEPTIN4-AS1, SCAPER, ZNF395, MAPK6-DT, ENSG00000231276, A2M-AS1, ENSG00000256030, PPP1R3E, SH2B3, SNX2P2, ZNF875, TTLL13, ANLN,
FGFR3, TMEM164, UBAP2, MIDN, LOC102723324, S100P, LMTK2, SNORD35B, CBLB, AC132872.2, FHIP1A-DT, ENSG00000265008, RN7SKP167, RGCC, ENSG00000177738, SPIB, LINC01010, PIGO-AS1, ENSG00000267002, IKBKB-DT, AC010894.3, CHFR, DNAJB4, RABGGTB, ENSG00000212127,
TMEM191B, ZNF790-AS1, IMPA2, MUTYH, ENSG00000235813, NQO1, NUDT16, KITLG, ZNF528, SP7, ENSG00000279884, ZBTB47, LOC112268270, KCTD21, ELK3, RBSN, LOC124900306, AP000640.1, AADACP1, UQCC2, MIR8059, GLOD4, TFDP2, ENSG00000258793, KDM3A,
LINC02525, MAD2L2, MIR2278, ARHGAP12, GPR173, WFDC21P, LINC01128, LOC101929566, ISOC1, NR1I2, SLC25A29, MXD3, RDH14, SCYL3, PGAM1, ZNF429, FAM209A, TRNT1, ELF2, ROBO2, NOD1, ACSS1, SAP30BP-AS1, MAGEH1, P2RX6,
PAFAH1B2, FAM86DP, PSME2P3, MAPRE2, ABCA2, DDX60, USP4, CDRT8, ODAD4, ENSG00000267312, AC079447.1, FBXL18, CPLANE1, ENSG00000203648, SF3A2, BORCS5, PIAS3, CYCSP52, PRPF39, ZNF189, RPSAP65, SOX9-AS1, SLC2A11, PPM1F, APH1B,
MAGED2, SLFN13, IL1RN, LINC02800, LOC101927845, EFEMP2, IGLV3-27, GSK3A, PPP6R3, TLR9, ENSG00000238132, CRISPLD2, RNA5SP528, CROCCP2, HTR2A, APOO, CLPSL2, RDH10, SUSD3, PEX6, MRPL46, OGFR, ENSG00000225742, PRAF2, RAET1E-AS1,
LOC101927687, PTPN2, ENSG00000238123, ENSG00000223635, HIF3A, RPS6KC1, SNORA71D, PRICKLE4, SMIM12, AC092142.2, ENSG00000254080, TIMP2, DNAJB5-DT, AC093503.2, ZNF891, COPZ2, ENSG00000278083, BCL2L11, ENSG00000283590, DENND2C, PKDCC, EIF4E3, HEPACAM2, MSTO1, AL390816.1,
FZD9, ENSG00000240132, GRM7-AS3, B9D1, RFPL4AP3, FBLN5, EEF1A1, ALDH5A1, SLC2A10, C10orf90, ZC3HC1, SLC6A6, F8, AL162386.2, SEPHS1, NOTCH1, VAT1, ENSG00000258957, ARPIN-AP3S2, TCAM1P, ENSG00000239941, PIPOX, LNCARSR, AC004083.1, ENSG00000256972,
DCLK1, AL139286.2, AC078883.2, ENSG00000223375, FRG1BP, NEK4, UBA7, ZCCHC9, ENSG00000254887, SNHG16, SIX4, SEPTIN1, MAP3K10, ENSG00000244479, AC106028.4, MYBL1, LOC105274304, FXN, PPFIA4, OSCAR, TPGS2, ENSG00000213701, NFE2L1, PHAX, ABCA17P,
MID1IP1, ENSG00000283108, B4GALT3, ENSG00000240298, TCEAL4, HBP1, TAF1B, SCN2B, ZNF596, ODC1, SVIL-AS1, RBM48, AL592146.1, IQUB, ZFAND2B, AC020743.1, H4C12, PPT2, LINC02809, KBTBD2, AC110769.1, NTAQ1, MYO1B, NUP155, SEC14L2,
ZBTB5, SDHAP2, XPC, PTRH2, IGKV2-18, ENSG00000230690, CFAP263, TRAPPC2L, SYCE3, ENSG00000250049, GK5, ARSD, ENSG00000280132, AC005920.1, ENSG00000231292, TEX30, SPPL3, MIS18A, ENSG00000231027, UXS1, SCAMP1, ALCAM, ENSG00000111671, NACAD, SLC16A1,
NTRK1, LOC105371200, UBAP2L, PRRC1, HORMAD2, PAN2, ENSG00000244619, ENSG00000204422, CYGB, EBF4, PCSK9, KLF6, PCDHAC2, P2RX4, INSYN2A, ENSG00000268744, TLE1-DT, YAF2, AUTS2, LINC00853, AC008738.5, TNFRSF8, RASAL3, HDHD5-AS1, ESR1,
ZW10, LINC00667, AC005785.1, GBP5, SSX2IP, ZNF540, SNORD70, FGR, SMAD1, PPM1K, ENSG00000283339, SLC6A15, RNU4-41P, PGD, ZMIZ1, SRM, CDRT4, RNU6-2, LIMS1, ZBBX, ENSG00000283097, TOX, MAPKAPK5-AS1, RBBP8, RNU4-50P,
THG1L, RAB12, BHLHE40, AC136628.1, TBX10, DYSF, PTER, ARK2N, ENSG00000271086, ANKS3, XRCC3, NCKAP1L, SDC4, RASSF3-AS1, B3GNT2, ARL5A, AC005225.2, CFAP69, PRMT5-DT, LOC100130881, ENSG00000257808, AL121759.2, MAN1B1, ENSG00000225880, CHIAP1,
MIR7854, INTS4, MTHFD1, PSME2, LAMA5, KDELR2, AC007100.1, IQCC, LOC105372165, TSHR, ERMAP, SCNN1A, CBL, ENSG00000223725, MIR3199-2, MKRN1, SAMD14, ENSG00000267333, CRYGS, LGI1, PPFIBP1, POLR1H, DDI2, KAT8, MT-TV,
NPTXR, ENSG00000229989, THSD4, LINC00499, ENSG00000230084, RN7SL741P, SPSB3, GPIHBP1, AC087521.3, SLC25A22, PDCL3, RPS7, FGD5-AS1, CDCA4, CA10, AC010719.1, DELEC1, AC116025.2, ZNF467, ENSG00000254879, RAB17, RING1, ENSG00000270966, SH3GLB1, TMEM150B,
DCAF8-DT, MYH9-DT, EXOC5, ENSG00000235058, GORASP1, LHFPL2, HOXC9, PLAGL2, ENSG00000280138, LONRF1, AC245014.1, SRRD, LINC02817, SCARA5, TXNDC17, ADCY3, ENSG00000242147, PDE4D-AS1, KLHL18, RTP4, ZNF662, AC135050.5, IFNAR1, KCNMA1, TMEM115,
PNPLA2, RN7SL4P, ENSG00000278041, SLC22A15, ENSG00000248444, ENSG00000279648, EZH1, OCIAD1, ENSG00000264148, AACS, ZSCAN2, CLCF1, SNHG12, ENSG00000203321, ZMYM6, VEZF1, DPH7, MEGF8, GASK1A, AC010336.1, MIR1279, TERT, DDX55, MINK1, UBE2G2,
PCDH17, ENSG00000233937, MIR449C, WIF1, RAB1A, GSDMA, DDX4, AC078842.1, AC092265.1, ENSG00000260350, TBC1D14, ENSG00000235449, RNF41, ENSG00000130703, ENSG00000278193, CIDEB, TAS1R1, CD209, SLC25A3, ENSG00000278860, TEX2, CLUL1, PEX7, SLC27A5, MPPED2,
ENSG00000229282, CSHL1, ITPRIPL1, NOC2L, ENSG00000255139, ESF1, SLC1A7, ADCY4, ARRDC3-AS1, TSPAN18, LINC02015, ENSG00000267322, AC116913.1, ARHGEF1, CFAP36, CATSPERZ, ULBP2, ENSG00000261420, MIR6860, DDX39B-AS1, SCNN1G, AC127024.2, ENSG00000263551, ENSG00000225938, TSPOAP1-AS1,
AC011700.1, YRDCP2, NPAP1P4, DCBLD2, ENSG00000283224, AC012615.1, ZP3, ENSG00000245750, SNHG10, TMEM175, FITM2, MRPS18B, AC003101.2, DGKG, ENSG00000223797, MIR194-2HG, ZNF28, LTBP2, SRCAP-AS1, TASL, HEIH, SNIP1, AC087627.1, ZNF382, AC009133.4,
HSD11B1, UQCRC2, FURIN, SNX16, AC107884.2, SDHAF1, CRABP2, AC233728.1, OR51H2P, RN7SL363P, C1orf116, KLB, LINC00616, STAR, LOXL1-AS1, ENSG00000230284, NCAPH, AC007637.1, METRNL, ENSG00000213409, PDPK1, FNDC4, AC126118.1, MLST8, ATP6V1D,
TEAD3, ENSG00000280440, RNVU1-2, SRSF11, AHCYP7, ARC, AC026316.2, RPSAP51, MANBAL, BBIP1, ACTR3B, PLPP3, PDE5A, IL6, DNAJB5, RASAL2, RSPH1-DT, NSMF, ZDHHC8BP, ENSG00000267036, MRPS12, BATF3, PLCB1-IT1, CDC25C, RTKN,
SPOUT1, SHFL, ZNF415, WDR1, ENSG00000255159, ENSG00000272994, TMEM231, ITCH, LINC01115, BMAL1, TTC29, AC084125.1, ENSG00000249157, ENSG00000253227, CENPBD1P, GPC5, PIP4K2B, MARCHF6, DAPK3, MRTFA, UBE2Q1, CNTLN, CDK1, CEBPB, BRCA1,
CCDC190, ZNF470-DT, ENSG00000215221, AC092295.1, ARL3, CLIC5, RNA5SP237, CLDN11, FAM227A, RIOX2, CHILL1, RAP1A, TFIP11, PFKFB3, ENSG00000239445, EHBP1, RNU6-163P, POMP, LINC02569, SNORA24B, LINC00189, TSPAN10, SNCAIP, SLC2A1, UGT2A3,
FXR2, TEX26-AS2, PRMT3, KCNG3, RPL9P24, SIRAL2, ENSG00000270634, LINC00479, MZT2A, ZBTB44-DT, SLC27A6, ZNF660, CYP20A1, ENSG00000242068, HNRNPLL, ST6GAL1, BIRC3, NISCH, CCNA1, CSTPP1, LINC02845, ARID4A, RNU2-63P, ENSG00000261884, MIR4488,
PITPNC1, RPL31P15, AC110769.2, GPKOW, SLC35F2, DUSP10, MC5R, GUSBP11, ENSG00000213730, ENSG00000158747, NPTX1, HLTF, PRORP, ENSG00000251015, PDZD8, AL355303.1, ZBED1, RPL32P27, LRRC8A, C4orf46, ATP5MC3, MAPDA, LINC01465, AL033504.1, FGF2,
INMT-MINDY4, TMEM33, TMEM167B-DT, IRAK2, RANBP6, AHCY, VTN, TRANK1, SYNDIG1L, ELP5, FAABTP, AOAH, SCAMP2, ENSG00000259867, MDH1B, ENSG00000198211, ZNF19, ENSG00000234614, EPN2, MEIS1, CCNE1, KIFBP, RNU7-87P, TSLIG1, LOC107985532,
TCEA2, VTRNA2-1, RSRP1, CCDC200, IGLV3-21, ENSG00000234685, ENSG00000279422, DUSP2, PMPCA, AC008406.3, ENSG00000228782, GVQW3, ELOVL2, WTIP, CD200R1L, FLJ30679, ZNF669, MIR1302-1, NRIP3, NR2C2AP, ENSG00000267552, FZD4, SRC, LINC02517, SND1-IT1,
MTHFSD, C1D, LCA5L, SMC4, UBE2L3, ZNF573, DCXR-DT, AP005203.1, LRAT, SEMA6A-AS1, DERL2, NEK2, ENSG00000271938, ABCB6, AURKBP1, UPF2, MIR1537, YOD1, AC000035.1, SLC60A2-DT, RPGRIP1, ANKRD2, SNX14, TESC, PNPLA4,
SELPLG, VMA12, GPX7, TRPC4, TIFAB, TRAJ59, ENSG00000196826, BTG2-DT, SYNJ1, PI4K2A, TAP2, FAM13A, MIR1289-1, HAGHL, TMEM97, RHOQ, CLDN10-AS1, ENTREP2, ADAMTS7, EAF2, SEC24B-AS1, ZNF879, MT-TD, LARP1B, ATP6V0B,
ENSG00000150526, HNRNPA2B1, HDAC6, RIPK2, FLG-AS1, CHDH, AC243967.3, TMEM242, ABHD10, C1QTNF1, NFE2L1-DT, TMEM123-DT, CTH, E2F1, LOC729732, PDXDC2P-NPIPB14P, SEC31A, RAB36, ENSG00000223393, MIR30A, SMG7, TUBB8P1, ENSG00000229334, MST1R, MSRA,
DUSP28, CRACR2B, OVOL2, RPL27AP7, LINC01962, SDK2, MED15P9, ETFB, TMEM198B, PDPR, MIMS1, FASTKD5, AC090527.3, RNA5SP460, AC025370.1, HOTAIRM1, MTMR4, TARS2, YTHDF1, LAP3, AC021678.2, SNORD5, ENSG00000267475, MIR181A2HG, RAC1,
HCCS, APOBEC2, SNTB2, ENSG00000254363, ETV1, TERF1, TRGV7, ENSG00000257159, ENSG00000257489, MED30, NOL4L, TAGAP, GABRE, MTCH1, VAPA, ENSG00000225264, FAM86HP, SLC60A2, ZFP36, PNMA8C, IFT46, ZPR1, PYGB, CAPZB, AC005614.1,
PLEKHA1, TECR, FAM20B, QNG1, SSB, RPS20, MPV17, RAB3GAP1, KLHL3, GJB3, ENSG00000253341, INSL6, THPO, PVRIG, BTBD6, ACTB, NET1, RPF1, WNT5A, TSEN2, CARS1, HIF1A, HCN3, ISOC2, ZNF525,
PKNOX2-DT, HOMER1, CACNA2D1, SEPTIN7-DT, CENPS, LINC02410, ZFYVE16, ZNF561-AS1, OPHN1, NRP1, CAMSAP1, SYNE1, ERICH6, FBXO33, ANKRD9, TIMM9, INKA2-AS1, AIFM2, CXXC5, ENSG00000280212, ENSG00000228917, POLN, ALDH16A1, ENSG00000244036, LOC100505942,
RNU6ATAC32P, CLK4, SLIRP, ENSG00000263293, AC135048.3, LOC100421751, LRWD1, CADPS2, ENSG00000279369, HMG20B, AC005736.2, ENSG00000270136, RILPL1, FCSK, RNU6-1137P, ENSG00000267173, SLC2A8, SNX18, ABCC1, DPH5-DT, ENSG00000251778, CELF4, LINC02936, ZC3H18, ZFP30,
PRKDC, ANPEP, PHTF2, KLRC3, POLE4, UQCC3, ACTR1B, MSANTD2-AS1, CRYZ, MOGAT1, RGS1, YJU2, DNPEP-AS1, C20orf141, TRUB2, ZNF611, PIK3C2B, TCF19, AP000355.1, DYNLL2-DT, AC019257.2, RPS6KB1, OXR1, LINC02256, ACP1
